Disease: colorectal carcinoma
Species: Rattus norvegicus
Database: Rat Genome Database disease ontology annotations
Description: A colorectal cancer that arises from the colon or rectum and invades through the muscularis mucosa into the submucosa.
Identifier: DOID:0080199
Synonyms: colorectal carcinomas
Parent terms: is a carcinoma; is a colorectal cancer
Child terms with annotated genes: colorectal adenocarcinoma (3140)
Further genes annotated only to more specific terms: 3109
Evidence codes: IEP expression pattern; IMP mutant phenotype; ISO sequence orthology

Genes annotated directly (69):
- Actr2 (actin related protein 2): severity, ISO PMID:14990971
- Actr3 (actin related protein 3): severity, ISO PMID:14990971
- Ager (advanced glycosylation end product-specific receptor): treatment, IEP PMID:22467055
- Akap12 (A-kinase anchoring protein 12): treatment, ISO PMID:21918680
- Antxr1 (ANTXR cell adhesion molecule 1): treatment, ISO PMID:19528090
- Arid1a (AT-rich interaction domain 1A): onset, ISO PMID:24925223
- Axin2 (axin 2): ISO PMID:23702820
- Birc3 (baculoviral IAP repeat-containing 3): ameliorates, ISO PMID:30630498
- Bmi1 (BMI1 proto-oncogene, polycomb ring finger): ISO PMID:14732230
- Brca1 (BRCA1, DNA repair associated): ISO PMID:11497291
- Brca2 (BRCA2, DNA repair associated): ISO PMID:11497291
- Brd7 (bromodomain containing 7): severity, ISO PMID:23215825
- Ca12 (carbonic anhydrase 12): disease progression, ISO PMID:27688658
- Ca2 (carbonic anhydrase 2): disease progression, ISO PMID:27688658
- Calu (calumenin): ISO PMID:18776587
- Cat (catalase): treatment, IEP PMID:29229353
- Cbx7 (chromobox 7): disease progression, ISO PMID:22041561
- Cd59b (CD59b molecule): IMP PMID:12909127
- Chi3l1 (chitinase 3 like 1): severity, ISO PMID:12124825
- Csf1r (colony stimulating factor 1 receptor): ISO PMID:28675510
- Cxcr4 (C-X-C motif chemokine receptor 4): disease progression, ISO PMID:18803056
- Efnb2 (ephrin B2): ameliorates, ISO PMID:26494468
- Ep300 (EP300 lysine acetyltransferase): ISO from ClinVar PMID:15706485
- Ercc6 (ERCC excision repair 6, chromatin remodeling factor): treatment, ISO PMID:28665687
- Ezh2 (enhancer of zeste 2 polycomb repressive complex 2 subunit): ISO PMID:30214616
- Fubp1 (far upstream element binding protein 1): ISO PMID:25030436
- Gpx2 (glutathione peroxidase 2): ISO PMID:30469315
- Gpx3 (glutathione peroxidase 3): ISO PMID:30469315
- Gstm1 (glutathione S-transferase mu 1): ISO PMID:16886896; ISO PMID:26909940
- Gstt1 (glutathione S-transferase theta 1): ISO PMID:16886896
- Hnrnpm (heterogeneous nuclear ribonucleoprotein M): disease progression, ISO PMID:24381081
- Ifng (interferon gamma): ISO PMID:16717119
- Il2 (interleukin 2): treatment, IEP PMID:29229353
- Il6 (interleukin 6): treatment, IEP PMID:29229353
- Itgb3 (integrin subunit beta 3): severity, ISO PMID:11299820
- Jak2 (Janus kinase 2): treatment, IEP PMID:29229353
- Mapk14 (mitogen activated protein kinase 14): ameliorates, ISO PMID:25548290; ISO PMID:27286263 | treatment, ISO PMID:23624232
- Mbd4 (methyl-CpG binding domain 4 DNA glycosylase): ISO PMID:10637515
- Mir152 (microRNA 152): ISO PMID:21327300
- Msh3 (mutS homolog 3): ISO PMID:9401011
- Msh6 (mutS homolog 6): ISO PMID:9401011
- mt-Co2 (cytochrome c oxidase II, mitochondrial): treatment, IEP PMID:29229353
- Myd88 (MYD88, innate immune signal transduction adaptor): ameliorates, ISO PMID:31746347 | exacerbates, ISO PMID:30221070
- Ncoa2 (nuclear receptor coactivator 2): ameliorates, ISO PMID:25823027 | disease progression, ISO PMID:19277704
- Nf1 (neurofibromin 1): severity, ISO PMID:27798892
- Phf6 (PHD finger protein 6): ISO PMID:28675510
- Pik3ca (phosphatidylinositol-4,5-bisphosphate 3-kinase, catalytic subunit alpha): severity, ISO PMID:17546593
- Pold1 (DNA polymerase delta 1, catalytic subunit): exacerbates, ISO PMID:32567205
- Pole (DNA polymerase epsilon, catalytic subunit): ISO from ClinVar PMID:25224212
- Psmb9 (proteasome 20S subunit beta 9): ISO PMID:14750179
- Ptprb (protein tyrosine phosphatase, receptor type, B): ISO PMID:31040266
- Rac1 (Rac family small GTPase 1): ameliorates, ISO PMID:23559092 | exacerbates, ISO PMID:25529012; ISO PMID:30064309
- Rad21 (RAD21 cohesin complex component): exacerbates, ISO PMID:30546056
- Rara (retinoic acid receptor, alpha): ISO from ClinVar PMID:25741868
- Selenoh (selenoprotein H): ISO PMID:30469315
- Selenop (selenoprotein P): ISO PMID:30469315
- Selenos (selenoprotein S): ISO PMID:30469315
- Sephs2 (selenophosphate synthetase 2): ISO PMID:30469315
- Sh2b3 (SH2B adaptor protein 3): exacerbates, ISO PMID:31706103
- Smad4 (SMAD family member 4): disease progression, ISO PMID:26861460
- Smarcc1 (SWI/SNF related BAF chromatin remodeling complex subunit C1): exacerbates, ISO PMID:30144500
- Socs1 (suppressor of cytokine signaling 1): ISO PMID:16717119
- Src (SRC proto-oncogene, non-receptor tyrosine kinase): severity, ISO PMID:11443610
- Stat3 (signal transducer and activator of transcription 3): treatment, IEP PMID:29229353
- Strap (serine/threonine kinase receptor associated protein): ISO PMID:16778189
- Tp53 (tumor protein p53): ISO PMID:29560751
- Txnrd3 (thioredoxin reductase 3): ISO PMID:30469315
- Xpo1 (exportin 1): disease progression, ISO PMID:31870117
- Xrcc1 (X-ray repair cross complementing 1): susceptibility, ISO PMID:28638257
